apart
Homo sapiens, Harmonizome dataset GeneRIF Biological Term Annotations

Set type: biological term
Association: gene-biological term associations from literature-supported statements describing functions of genes
Measurement: association by literature curation

Genes (58):
MSR1, HIF1A, PRKAR1A, KIT, LGALS9, HBE1, GJB1, FGF4, CST3, TMSB15A, RNASEL, LEP, SCN9A, CD160, MYEOV, PDIA3, BRCA1, F5, CPM, HLA-B, PLD2, BCL10, VPS35, EIF2AK2, BLM,
TRAF4, CXCL8, SATB1, PPIL1, CCL2, CETP, ADORA1, LHCGR, HLA-E, APOBEC3G, IGF1, CTNNA3, CYP2C19, SLC2A1, CFTR, SLC2A4, XYLB, CDK5, KCNJ1, SNW1, PTPN22, KCNH2, COL1A1, LRRTM3, F7,
ADA, MYC, KRAS, STS, HLA-A, TMSB15B, PRKACA, PDGFB
